phosphorus-oxygen lyase activity
Candidozyma auris, Gene Ontology annotations

Catalysis of the cleavage of a phosphorus-oxygen bond by other means than by hydrolysis or oxidation, or conversely adding a group to a double bond.

Identifier: GO:0016849
Parent terms: is a lyase activity
Child terms with annotated genes: tRNA-intron lyase activity (2); adenylate cyclase activity (1); ribonuclease T2 activity (4)
Aspect: molecular function
Evidence codes: IEA electronic annotation

Genes annotated directly (1):
- CJI97_004912: enables, IEA

Further genes annotated to more specific terms (7):
- B9J08_001380
- B9J08_004351
- CJI97_001011
- CJI97_001224
- CJI97_003030
- CJI97_004414
- CYR1 (adenylate cyclase)
